RERF-LC-Sq1
Homo sapiens, Enrichr library DepMap CRISPR GeneDependency CellLines 2023

Set type: genes whose CRISPR knockout reduces the fitness of a cancer cell line
Resource: https://depmap.org/

Genes (415):
SOX2, SAP130, MRPL50, UXS1, PRRC2A, KRTCAP2, SEPHS2, PCYT2, PC, WDR26, BAG4, HSD17B12, CCND3, NDUFS2, RELA, ATP23, GPAT2, SAMD4B, ARMC5, SSR2, RALGAPA1, ADPGK, MYO1H, WDR36, KCNA10,
FLRT1, COX5B, EMC4, CASC3, WDR48, UBR5, ASIC1, MRPS18B, SETD2, POGZ, NDUFB1, TM2D1, AURKAIP1, COP1, HNRNPA1, MTMR4, MRPL40, PDCL, TNPO1, RER1, DROSHA, DET1, ENO1, RSAD1, DUXA,
HAPLN2, RAD54L2, B3GNT2, VPS16, STXBP3, SLC25A38, FXR1, RTRAF, TMEM11, FZR1, VEZT, MYG1, CNOT9, COG2, SUN5, MIIP, USP13, SMURF1, SRCIN1, YPEL1, TNS3, RPS10, TGFBRAP1, EEF1A1, TMEM127,
TEKT4, LARP1, MAGEF1, ATMIN, SLC4A5, C17orf58, ARF6, CEP350, ABHD15, HEXIM1, CEP295, ZFP36L1, PCNX3, EDC4, RARS2, DCP2, PTP4A1, LAMP3, LLPH, NFKBIE, KIFBP, PTK2, TFAP4, LEMD3, CHD8,
PEX13, CPAMD8, RICTOR, NFE2L2, LIG3, MYRF, BIRC6, NUP35, ARID2, TUBE1, ILK, ARF1, ST6GAL2, EARS2, TSFM, SPNS1, CEBPA, MAEA, LCE1F, SNRPD3, MRPL13, FARS2, PFAS, AIFM1, NUP58,
ARPC2, TAFAZZIN, INTS14, MARK2, MAP6D1, MCMBP, DNM3, GRAP, EPHB3, CYP27B1, STRIP1, METTL1, RPL21, HOXD12, ZFC3H1, RPSA, RPL35A, RPS2, MRPS6, RPL36A, ARHGAP21, EIF3L, EPOP, KDM8, TIGD1,
CLPB, OTUD5, GGNBP2, SLC4A7, MTHFD1, TACC3, RBP3, RPL15, MEIOC, TMX2, SLC35A2, LAGE3, TTC14, STX4, YWHAZ, LENG8, RAPGEF1, MRPL47, PARL, MRPS2, SNRPA, RPL6, MRPL9, EGFR, RNF168,
COX11, FLII, B3GNT5, MRPS7, SHLD2, AMY2A, VPS8, UBL4B, GAB1, FPGS, CYFIP1, SLC38A2, SPRR1B, C1QBP, ATP5ME, MYBL2, RBM12, KRT8, RNF40, HBS1L, DICER1, KCND3, SLC3A2, CDC42SE1, HUS1,
PSPC1, RPL7L1, TEDC1, E2F1, GMNN, CHTF8, DDA1, SUMO2, SSH2, MPHOSPH8, LCE3C, IREB2, KCNJ9, GLRX5, ARTN, SLC25A28, OLFML3, LGALS9, ASCC3, ACOXL, EXTL3, CNOT7, CITED4, PROCA1, CHRD,
AGAP2, COXFA4, HEATR5B, CAND1, IRF2BPL, TUBB4B, SEPSECS, BTAF1, PROC, MTIF2, ANKRD11, ZNF236, RRN3, PPP6C, COG6, NDUFA8, MRPS30, JMJD6, IRF2BP2, LTBP3, BORCS8, CCDC93, ANKRD52, PHF12, EXT1,
TLCD1, PEAR1, KRAS, MICOS10, MRPS26, B4GALT3, AUP1, CTDNEP1, KCTD10, TIMM17A, LCE2C, DDX28, UBC, KMT2B, ABHD11, UBA6, FAM25A, MRPL28, PABIR1, CYB5B, VOPP1, TRAF4, ERBB2, GCSH, LSM14A,
XYLT2, TEDC2, VPS29, GART, PNISR, MRPL22, MRPL17, ARNT, DERL1, TMEM165, ARID5A, FOXA1, XPR1, CEACAM6, MTMR6, MCTS1, PALB2, TUBD1, SOS1, BBLN, PDZK1IP1, DDX1, UBAP2L, LRRFIP1, HNRNPA1L2,
PSG5, MRPL24, SINHCAF, MRPL16, WDR70, EEFSEC, VPS45, SPINT1, NPM1, UBE2H, FERMT2, RFC1, POM121, ERBB3, UAP1, RTTN, RNASEK, IMPDH2, VWA5B2, LCE1B, FAR2, YWHAG, PSMG1, CCIN, INHBE,
TSLIG3B, ATP11B, MRPS35, ZNF217, ABI1, ATP13A1, FCGR1A, USE1, SPOP, ACTR1B, STK40, SOWAHC, SLC2A1, ALOX5, TUFM, RAB7A, METTL17, CORO1C, STAG2, UBE2S, HSD17B10, CAMLG, RPL13A, NXT1, HAP1,
HOXD13, MRPL14, INTS4, PDCD5, AARS2, SHC1, CDK6, MRPL58, SPAG5, LMNA, TAPT1, EXT2, CSDE1, NR2C2AP, PSTK, PTPRF, RPUSD4, RPL23A, MPP2, CAMK2N2, THPO, ACACA, PIK3CA, GLMN, ITGB1,
RPRD2, MIB1, SMIM3, UQCRQ, INTS10, DIP2B, GGTLC1, UGCG, WARS2, NFYA, ALX3, TM9SF2, IGDCC4, PRDM10, ARHGEF7, NDUFB5, SLC35B2, RBSN, RAB10, CXXC1, CNOT11, APC, NCKAP1, AHR, SETDB1,
H4C7, SMG1, CHKA, GLI2, MPRIP, SLC33A1, TOX4, POLR1D, CHCHD5, YEATS2, DVL3, KRTAP9-6, VMA21, TADA3, BAMBI
